TG(18:1(9Z)/18:3(6Z,9Z,12Z)/18:3(9Z,12Z,15Z))
Homo sapiens, Harmonizome dataset HMDB Metabolites of Enzymes

Link: http://www.hmdb.ca/metabolites/HMDB50034
Set type: metabolite
Association: protein-metabolite associations by manual literature curation
Measurement: association by literature curation

Genes (34):
APOA1, APOA4, APOA5, APOB, APOC3, APOE, CD36, CEL, CES1, CETP, CPT1A, CPT1B, CPT2, DGAT1, DGAT2, LIPA, LIPC, LIPE, LIPF, LIPG, LPL, MGLL, MOGAT1, MOGAT2, MOGAT3,
MTTP, P4HB, PLB1, PNLIP, PNLIPRP1, PNLIPRP2, PNPLA3, PNPLA4, SLC27A1
